Organism: Homo sapiens
Source: ChEA3 tissue library, lymphatic
Content: genes co-expressed with the factor in samples of this tissue

Co-expressed genes (300):
ALX1, TRNP1, ITGA5, PCDHGA12, FOXL1, VGF, TWIST1, CDKN2A, AOX1, FN1, NIBAN2, ECM1, ZNF560, RTN4RL1, WNT5A, SLC20A1, NPTX2, PHLDA2, CTSB, PFN2, COL25A1, LOXL2, PCDHGC5, SHC1, RGMB,
PKD1, TIMP1, CLEC11A, YAP1P1, BMP1, IGFN1, LGALS3BP, DLX1, SLC45A2, BTG4, PLOD2, CTD-3162L10.5, TMEM59L, MT2A, GCK, GPC1, AC234582.2, FZD2, NEFH, ELOVL3, MEIS3P1, UCN2, CPA4, IFI6, TAF7L,
TUBB3, KIAA1755, ITGA3, FKBP10, FBN2, HOXC8, TFAP2A, CDKN2B, AC004870.5, F3, IFIT1, COL5A2, TMEM179, SERPINE1, EVA1B, DLX2, TENT5D, EXTL2, MEIS3P2, RP5-1121H13.1, POPDC3, RP11-359E7.3, TUSC3, CAPN2, ARL9,
ARSI, SRPX2, TEX15, CHPF, SYDE1, SMIM45, EVC, SATB2, COL1A2, SNAP25, IL36R, FOXE3, GPR39, GBX1, MTND6P3, MARVELD1, SLC6A15, FOXD1, NXF3, CTB-60B18.22, GPX8, NRSN2, CTB-60B18.10, GPRIN1, CCN2,
AC009133.22, WLS, MESP2, RP11-270L13.1, MINPP1, TLR3, CH17-472G23.1, HMGA2, GPR62, AC009299.5, RP11-501C14.7, ITGB5, FBLL1, IFNE, QPCT, GLB1L, PTGES, HRH1, LY6E, NRCAM, UCHL1, PLIN3, RIN1, SLC9A1, DCBLD2,
CGB8, CYTL1, COLGALT1, ANKRD36P1, SLC16A8, ARMCX2, CGB7, LAMB1, GGTLC4P, FOXL2, ISG15, OMP, AC009237.17, AC009238.7, DIRAS3, HOXC5, FGF5, RP11-566K11.2, IGFBP2, GPR156, SPATS2L, RTN4, CNP, RIGI, STRA6,
CMPK2, PCOLCE, LTBP1, BIN1, UBTD1, LAMA1, CBARP, RP11-80H5.5, KRTAP2-3, RP11-1085N6.1, QSOX1, PLEKHA4, RP11-22C8.1, CGB1, PLD3, MRC2, RP11-478C6.5, ZFR2, MAGED1, GSTT2B, PPP1R12BP1, GBX2, POGLUT3, GALNT5, HELZ2,
CTB-60B18.6, SPX, GPSM1, ANKH, FAM162B, IFIT3, EN2, FKBP14, TIMP2, RP11-989E6.13, BCL2L2-PABPN1, MTCL3, RP11-67P15.1, CDC42BPB, SPON2, TPBG, TMEM158, OAS2, NBPF4, BSG, RP11-79P5.3, SERPINH1, PDLIM4, CAVIN3, HSPA8P6,
FGFR1, ANXA2P1, NR2F1, CERCAM, CKAP4, BTC, BRME1, NETO2, SEMA3C, A4GNT, DLL3, IKBIP, MMP14, TEAD1, CLIC4, POPDC1, MATN3, TRAM2, XXBAC-BPG32J3.22, RAB38, ARF4, KRT8P14, AC002310.11, ZNF541, COL7A1,
RP11-529A4.4, DNALI1, TNFRSF10B, RPSAP27, C1GALT1C1L, FIBCD1, LMNA, LIMA1, KRT8P47, LRRIQ1, GBA1, NHLRC1, STX1A, C1orf122, BCL2L13, FBLIM1, CLMP, GAPDHP67, TNFRSF12A, SLC10A4, MTND4P6, MX1, NLGN2, OAS3, HSPB1P1,
LINC02693, P3H3, RAD21L1, PPIAP9, VIM, KIF7, BNC1, MAST2, IGF2BP1, FZD1, PTX4, GLIS1, APCDD1L, SPESP1, CHSY3, ASAP2, COL1A1, RHBDF1, SHROOM2, IFIT2, FOXC2, TUBB4B, RP11-603B24.2, LLGL1, ALDH1L2,
NACC1, OAS1, NCSTN, GIPC1, LAMC1, AGRN, USP18, GANAB, GDF5, ASPH, AGPAT1, MEIS3, KIRREL1, COPS8, RP11-529A4.7, CUL7, BEX3, OASL, KLF17, PPP2CB, BTF3P10, FAM53A, HOXC6, HMGN1P20, AC005307.3

Transcription factor: IRX5 (iroquois homeobox 5)
